Organism: Mus musculus
Source: miEAA, GO Annotations indirect mature

microRNAs (61):
- mmu-let-7b-5p
- mmu-miR-106a-5p
- mmu-miR-106b-5p
- mmu-miR-1192
- mmu-miR-1197-3p
- mmu-miR-122-5p
- mmu-miR-129-1-3p
- mmu-miR-129-2-3p
- mmu-miR-150-5p
- mmu-miR-15a-5p
- mmu-miR-17-5p
- mmu-miR-20a-5p
- mmu-miR-20b-5p
- mmu-miR-27a-3p
- mmu-miR-27b-3p
- mmu-miR-290a-5p
- mmu-miR-292a-5p
- mmu-miR-29a-3p
- mmu-miR-301b-3p
- mmu-miR-3057-3p
- mmu-miR-3058-5p
- mmu-miR-3064-5p
- mmu-miR-3085-3p
- mmu-miR-3087-3p
- mmu-miR-3095-3p
- mmu-miR-30e-5p
- mmu-miR-3108-5p
- mmu-miR-324-3p
- mmu-miR-329-3p
- mmu-miR-337-3p
- mmu-miR-338-3p
- mmu-miR-342-3p
- mmu-miR-3470b
- mmu-miR-34c-5p
- mmu-miR-362-3p
- mmu-miR-377-3p
- mmu-miR-380-3p
- mmu-miR-3966
- mmu-miR-425-5p
- mmu-miR-466f-3p
- mmu-miR-466i-3p
- mmu-miR-466m-3p
- mmu-miR-466n-3p
- mmu-miR-466o-3p
- mmu-miR-466q
- mmu-miR-470-5p
- mmu-miR-494-3p
- mmu-miR-495-3p
- mmu-miR-5101
- mmu-miR-5107-5p
- mmu-miR-5123
- mmu-miR-5125
- mmu-miR-542-3p
- mmu-miR-669b-5p
- mmu-miR-673-5p
- mmu-miR-758-3p
- mmu-miR-767
- mmu-miR-770-5p
- mmu-miR-802-5p
- mmu-miR-9-5p
- mmu-miR-93-5p

microRNA set: mRNA catabolic process (GO:0006402)
